Propyl alcohol
Homo sapiens, Harmonizome dataset HMDB Metabolites of Enzymes

Link: http://www.hmdb.ca/metabolites/HMDB00820
Set type: metabolite
Association: protein-metabolite associations by manual literature curation
Measurement: association by literature curation

Genes (34):
- ACP2 (acid phosphatase 2, lysosomal)
- ACP4 (acid phosphatase 4)
- ACP5 (acid phosphatase 5, tartrate resistant)
- ADH1A (alcohol dehydrogenase 1A (class I), alpha polypeptide)
- ADH1B (alcohol dehydrogenase 1B (class I), beta polypeptide)
- ADH4 (alcohol dehydrogenase 4 (class II), pi polypeptide)
- ADH6 (alcohol dehydrogenase 6 (class V))
- ADHFE1 (alcohol dehydrogenase iron containing 1)
- AKR1A1 (aldo-keto reductase family 1 member A1)
- ALDH1B1 (aldehyde dehydrogenase 1 family member B1)
- ALPG (alkaline phosphatase, germ cell)
- ALPI (alkaline phosphatase, intestinal)
- ALPL (alkaline phosphatase, biomineralization associated)
- AWAT2 (acyl-CoA wax alcohol acyltransferase 2)
- CES5A (carboxylesterase 5A)
- FAR2 (fatty acyl-CoA reductase 2)
- FUCA2 (alpha-L-fucosidase 2)
- GUSB (glucuronidase beta)
- KL (klotho)
- LRAT (lecithin retinol acyltransferase)
- LYZ (lysozyme)
- MECR (mitochondrial trans-2-enoyl-CoA reductase)
- NR1I3 (nuclear receptor subfamily 1 group I member 3)
- PON1 (paraoxonase 1)
- PON2 (paraoxonase 2)
- PON3 (paraoxonase 3)
- PTGR3 (prostaglandin reductase 3)
- PXYLP1 (2-phosphoxylose phosphatase 1)
- RTN4IP1 (reticulon 4 interacting protein 1)
- SORD (sorbitol dehydrogenase)
- SULT2B1 (sulfotransferase family 2B member 1)
- TP53I3 (tumor protein p53 inducible protein 3)
- VAT1 (vesicle amine transport 1)
- VAT1L (vesicle amine transport 1 like)
